Organism: Saccharomyces cerevisiae
Source: YeastEnrichr library GO Molecular Function 2018
Set type: genes annotated to a Gene Ontology molecular function

Genes (17):
RPO31, RPC17, RPC25, RPO26, RPC34, RPB8, RPB5, RPC40, RPC10, RPC82, RPC11, RET1, RPC53, RPC19, RPC37, RPC31, RPB10

Gene set: RNA polymerase III activity (GO:0001056)
